GO term: MHC class Ib protein binding
Species: Sus scrofa
Database: Gene Ontology annotations
Description: Binding to a major histocompatibility complex class Ib molecules.
Identifier: GO:0023029
Parent terms: is a MHC protein binding
Child terms with annotated genes: MHC class Ib protein binding, via antigen binding groove (1)
Aspect: molecular function
Evidence codes: IEA electronic annotation

Genes annotated directly (2):
- TAP1 (transporter 1, ATP binding cassette subfamily B member): enables, IEA
- TAP2 (transporter 2, ATP binding cassette subfamily B member): enables, IEA

Further genes annotated to more specific terms (1):
KLRD1
